Disease: Localized dystrophic epidermolysis bullosa, pretibial form
Species: Homo sapiens
Database: Orphanet rare diseases and associated genes
Description: A form of localized dystrophic epidermolysis bullosa characterized by the development of blisters, erosions, and lichenoid lesions predominantly in the anterior lower legs (pretibial areas and feet), the hands and nails. Individual lesions, which tend to be papular or plaque-like, are often violaceous. Pruritus is possible. Healing of blisters is associated with hypertrophic scarring and milia formation. Dystrophy of both fingernails and toenails is characteristic.
Identifier: ORPHA:79410
Parent terms: is a Localized dystrophic epidermolysis bullosa

Associated genes (1):
- COL7A1 (collagen type VII alpha 1 chain): disease-causing germline mutation(s) (loss of function)
